# Mitochondrial translation termination

Organism: Homo sapiens
Source: miEAA, miRPathDB Reactome mature

microRNAs (3):
- hsa-miR-1243
- hsa-miR-16-5p
- hsa-miR-3654
